SLC38A9 (Homo sapiens): relations recorded in curated interaction databases

SLC38A9 interacts with APEX1 (BioGRID) [PMID 28986522]; ASGR2 (IntAct/BioGRID) [PMID 26186194, 28514442, 33961781]; ATP2B2 (IntAct/BioGRID) [PMID 28514442]; ATP5PD (IntAct) [PMID 25561175]; ATP5PO (IntAct) [PMID 25561175]; ATP6V0D1 (IntAct/DIP/BioGRID) [PMID 25567906]; ATP6V1B2 (IntAct/DIP/BioGRID) [PMID 25567906]; C5AR1 (BioGRID) [PMID 33961781]; DDX39A (BioGRID) [PMID 32393512]; FPR2 (IntAct/BioGRID) [PMID 28514442, 33961781]; GPR17 (BioGRID) [PMID 33961781]; HACD3 (IntAct) [PMID 25561175]; HLA-DQA1 (BioGRID) [PMID 26186194, 28514442]; HNRNPL (BioGRID) [PMID 28611215]; HSD3B7 (BioGRID) [PMID 34079125]; HTR3C (IntAct/BioGRID) [PMID 26186194, 28514442, 33961781]; IFITM1 (BioGRID) [PMID 33961781]; LAMP1 (DIP) [PMID 25567906]; LAMP2 (BioGRID) [PMID 34079125]; LAMP3 (BioGRID) [PMID 34079125]; LAMTOR1 (IntAct/DIP/BioGRID) [PMID 25561175, 25567906, 33961781, 34079125]; LAMTOR2 (IntAct/DIP/BioGRID) [PMID 25561175, 25567906, 33961781]; LAMTOR3 (IntAct/BioGRID) [PMID 25561175, 33961781]; LAMTOR4 (IntAct/DIP/BioGRID) [PMID 25561175, 25567906, 33961781]; LAMTOR5 (IntAct/DIP/BioGRID) [PMID 25561175, 25567906, 33961781].
SLC38A9 interacts with LGALS3 (IntAct/BioGRID) [PMID 26186194, 28514442, 33961781]; LGALS8 (IntAct/BioGRID) [PMID 26186194, 28514442, 33961781]; LGALS9 (IntAct/BioGRID) [PMID 26186194, 28514442, 33961781]; LGALS9C (IntAct/BioGRID) [PMID 26186194, 28514442, 33961781]; RAB2A (BioGRID) [PMID 34079125]; RAB5C (BioGRID) [PMID 34079125]; RAB9A (BioGRID) [PMID 34079125]; RPTOR (DIP) [PMID 25567906]; RRAGA (IntAct/DIP/BioGRID) [PMID 25561175, 25567906, 26186194, 28514442, 32433612, 33961781]; RRAGB (IntAct/DIP/BioGRID) [PMID 25561175, 25567906]; RRAGC (IntAct/DIP/BioGRID) [PMID 25561175, 25567906]; RRAGD (IntAct) [PMID 25561175]; SLC38A7 (BioGRID) [PMID 35561222]; SURF4 (IntAct) [PMID 25561175]; TCTN3 (IntAct/BioGRID) [PMID 26638075]; VDAC2 (IntAct) [PMID 25561175].